Organism: Homo sapiens
Source: miEAA, NPInter mature

microRNAs (129):
- hsa-miR-1197
- hsa-miR-515-3p
- hsa-miR-340-3p
- hsa-miR-519e-3p
- hsa-miR-19b-1-5p
- hsa-miR-302c-3p
- hsa-miR-519c-3p
- hsa-miR-205-3p
- hsa-miR-411-3p
- hsa-miR-302d-3p
- hsa-miR-3190-5p
- hsa-miR-494-3p
- hsa-miR-105-3p
- hsa-miR-148b-3p
- hsa-miR-550a-5p
- hsa-miR-129-2-3p
- hsa-miR-142-3p
- hsa-miR-301b-3p
- hsa-miR-374a-3p
- hsa-miR-3180-3p
- hsa-miR-654-3p
- hsa-miR-3138
- hsa-miR-298
- hsa-miR-199a-3p
- hsa-miR-130a-3p
- hsa-miR-93-3p
- hsa-miR-15b-3p
- hsa-miR-17-3p
- hsa-miR-3145-3p
- hsa-miR-424-3p
- hsa-miR-302b-3p
- hsa-miR-20a-3p
- hsa-miR-520e-3p
- hsa-miR-4288
- hsa-miR-199b-3p
- hsa-miR-107
- hsa-miR-3121-3p
- hsa-miR-630
- hsa-miR-3123
- hsa-miR-323a-3p
- hsa-miR-148a-3p
- hsa-miR-374b-3p
- hsa-miR-1231
- hsa-miR-3143
- hsa-miR-32-3p
- hsa-miR-30d-3p
- hsa-miR-519a-3p
- hsa-miR-144-3p
- hsa-miR-373-3p
- hsa-miR-30a-3p
- hsa-miR-600
- hsa-miR-520c-3p
- hsa-miR-302e
- hsa-miR-526b-3p
- hsa-miR-106b-3p
- hsa-miR-15a-3p
- hsa-miR-607
- hsa-miR-25-3p
- hsa-miR-520d-3p
- hsa-miR-2113
- hsa-miR-519d-3p
- hsa-miR-6838-5p
- hsa-miR-519b-3p
- hsa-miR-30e-3p
- hsa-miR-632
- hsa-miR-497-3p
- hsa-miR-2116-3p
- hsa-miR-655-3p
- hsa-miR-582-3p
- hsa-miR-382-3p
- hsa-miR-520b-3p
- hsa-miR-301a-3p
- hsa-miR-92a-1-5p
- hsa-miR-618
- hsa-miR-152-3p
- hsa-miR-520a-3p
- hsa-miR-194-5p
- hsa-miR-379-3p
- hsa-miR-532-3p
- hsa-miR-4325
- hsa-miR-33b-3p
- hsa-miR-4276
- hsa-miR-573
- hsa-miR-130b-3p
- hsa-miR-101-3p
- hsa-miR-140-3p
- hsa-miR-103a-2-5p
- hsa-miR-3666
- hsa-miR-1290
- hsa-miR-934
- hsa-miR-3156-5p
- hsa-miR-454-3p
- hsa-miR-935
- hsa-miR-455-3p
- hsa-miR-145-3p
- hsa-miR-499a-3p
- hsa-miR-1293
- hsa-miR-4302
- hsa-miR-561-3p
- hsa-miR-628-3p
- hsa-miR-548g-3p
- hsa-miR-372-3p
- hsa-miR-139-3p
- hsa-miR-548d-3p
- hsa-miR-16-1-3p
- hsa-miR-363-3p
- hsa-miR-3159
- hsa-miR-656-3p
- hsa-miR-151a-3p
- hsa-miR-19a-3p
- hsa-miR-369-3p
- hsa-miR-299-3p
- hsa-miR-106a-3p
- hsa-miR-92b-3p
- hsa-miR-770-5p
- hsa-miR-367-3p
- hsa-miR-3167
- hsa-miR-20b-3p
- hsa-miR-222-3p
- hsa-miR-520h
- hsa-miR-302a-3p
- hsa-miR-520g-3p
- hsa-miR-195-3p
- hsa-miR-891b
- hsa-miR-4295
- hsa-miR-548m
- hsa-miR-876-3p
- hsa-miR-548u
- hsa-miR-153-3p

microRNA set: FZD6
